Organism: Sus scrofa
Source: Gene Ontology annotations
Aspect: molecular function
Evidence codes: IEA electronic annotation

Genes annotated directly (1):
- COQ6 (coenzyme Q6, monooxygenase): enables, IEA

GO term: 4-hydroxy-3-all-trans-polyprenylbenzoate oxygenase activity
Catalysis of the reaction: 4-hydroxy-3-all-trans-polyprenylbenzoate + 2 H+ + O2 + 2 reduced [2Fe-2S]-[ferredoxin] = 3,4-dihydroxy-5-all-trans-polyprenylbenzoate + H2O + 2 oxidized [2Fe-2S]-[ferredoxin].
Identifier: GO:0106364
Parent terms: is a oxidoreductase activity, acting on paired donors, with incorporation or reduction of molecular oxygen, reduced iron-sulfur protein as one donor, and incorporation of one atom of oxygen
